# ZNF611 (zinc finger protein 611)

Organism: Homo sapiens
Source: ChEA3 tissue library, endocrine glands
Content: genes co-expressed with the factor in samples of this tissue

Co-expressed genes (300):
RRN3P3, B3GALT1, TMEM212, HYCC2, DNASE1, CDHR4, CNR2, ZNF766, PALS2, AC005154.7, TTC7B, TBR1, ZNF714, GAN, ASB3, C16orf54, KCNK6, ZNF462, AGO3, RP5-1063M23.3, ST18, ABHD1, MGA, ZNF568, AC009967.3,
NABP1, L2HGDH, SLC25A16, NRDE2, TMEM105, DDX19A, TMC2, RP5-1000K24.2, NEDD4L, RCSD1, MX2, ZNF850, SENP2, TMEM78, RPS3AP46, SENP5, FCF1, SLC35A3, SFI1, RSRC1, ZNF382, CHST12, PLEKHH2, INTS6, SHQ1,
POLR2J3, CCDC170, LRRC37A5P, IRAK4, KRT42P, ZNF554, ATXN3, EML6, ZBTB35, ZNF791, GHR, BPIFB1, LCOR, NBR2, TPH2, ARID5B, ZNF254, HNRNPA1P54, AC005251.3, RHOXF2B, AFG2A, RP11-252A24.2, PRORSD1P, RP11-381O7.3, OLAH,
RPGRIP1L, ZNF70, FBXL18, FCHO1, ING1, ZNF345, ERCC4, ZC3HAV1, ZNF566, APOBEC3D, C2CD3, USP6NL, FGD5P1, ZNF544, PGA3, BCL10, ZNF121, CARD8, ZNF333, USP8, KIF18A, RP11-286N22.8, VGLL3, CXCR2, GFOD1,
LRRN4CL, CDKL5, PGBD4, DENND4A, DISC1, ROCK1, PIH1D2, TTPAL, HNRNPA1P3, HIVEP1, CBFA2T2, ZSCAN5A, ZNF595, RASGRP3, STARD9, TDRD12, ZFPM2, ARID3A, MARVELD2, MAPKAPK5, TTC28, KAT6A, GPN2, HOATZ, COG8,
AC016582.2, AP006285.1, AP006285.2, MCPH1, KCNJ3, TP53AIP1, PPP3CA, DGKH, NIBAN3, SEZ6, CCNI2, DCUN1D2, ZNF26, CROCCP2, PAAF1, RP4-775C13.1, EMP2, ACTR3BP4, PEX26, ZNF561, TCTN2, NAALADL2, ZYG11A, PHACTR1, ZNF564,
LHFPL5, USP27X, SLC30A7, ZNF716, FAM241A, AGBL3, NDE1, LRIG2, GTF2IRD2, ARL17B, DRAXIN, PPM1N, GUSBP1, ZNF699, MTRFR, STXBP4, CTD-2026D23.1, ARRB1, PMP2, RAD54L2, RP11-343C2.9, DAAM1, KRT26, CHFR, CDIN1,
ZNF558, CCDC200, PLAG1, TFAP4, LRRK1, EFCAB3, PTPN2, CSAD, KPNA5, FOXP1, PDP2, PCDHB1, ST20, KLLN, ANKRD44, MSX1, G2E3, ZNF688, ALG14, NEK10, ADRA1A, COX7B, MAB21L3, INPP5B, C5AR2,
FRK, ZNF619, CCDC122, RP11-294C11.10, MAPKAPK5P1, CTB-50L17.14, RPL21P18, MYLK3, BRWD1, THAP6, MTO1, RP11-347C12.3, GNB5, CTD-3088G3.8, TSPAN10, NCBP3, TBC1D8B, CCDC171, MPV17L, ZNF615, LANCL3, RPS6KA5, TMEM106A, RNFT2, CCDC144BP,
CACNA1A, LINC02210, CROCCP3, SUN3, SUZ12P1, RP5-1100H13.3, PARP15, H2BC15, RAD51D, ASMT, CCDC180, CTD-2272G21.3, NMD3, MED28, TTI2, YIPF4, CSMD1, UBE2Q2P1, ZBTB43, PDGFA, UBE2V1P12, CAPN12, RP11-113I24.1, RP11-278I4.1, RND1,
ZNF773, ARID3B, ASRGL1, CNOT2, GOLGA2P11, SLITRK5, SHH, APBA3, ZNF419, CSNK1A1P3, CEP44, ZNF208, ATRIP, ABCB9, NEUROD2, RRP1, SYT14, NANOG, PLEKHA3, ZNF841, CDK12, PKD1L2, CCDC30, IL15, TPCN2,
ELMOD1, VNN2, DMAC2L, DGKE, GBP1P1, PDILT, SCIN, RPS3P2, ATAD2B, RP11-713H12.1, ATP10B, SP100, MTCO1P11, TRIML2, ZNF843, AC006509.7, KBTBD2, XRRA1, DEFB116, RGPD8, SMAD5, ZDHHC15, AKR1B10, ATP6V0A2, SLC60A2P1
